Organism: Danio rerio
Source: Alliance of Genome Resources disease annotations
Evidence codes: IEA electronic annotation

Associated genes (1):
- hoxd10a (homeobox D10a): implicated via orthology, IEA based on HOXD10 (Hsa)

Disease: congenital vertical talus
A connective tissue disease characterized by dislocation of the talonavicular joint with vertical orientation of the talus and rigid dorsal dislocation of the navicular, equinus deformity of the calcaneus, abduction deformity of the forefoot, and contracture of the soft tissues of the hind- and mid-foot that has material basis in heterozygous mutation in the HOXD10 gene on chromosome 2q31.1.
Identifier: DOID:0111568
Synonyms: Charcot-Marie-Tooth Disease, Foot Deformity of; congenital convex foot; congenital rocker-bottom foot; CVT; HOXD10-RELATED DISORDER; pes valgus, congenital convex
Parent terms: is a autosomal dominant disease; is a Charcot-Marie-Tooth disease; is a connective tissue disease; is a Congenital Foot Deformities
